abnormal osteoid morphology
Mus musculus, Mouse Genome Informatics, Mammalian Phenotype annotations of single-gene genotypes

any structural anomaly of newly formed organic bone matrix secreted by osteoblasts, that exists prior to calcification; it is comprised mainly of type I collagen fibers, chondroitin sulfate and osteocalcin

Identifier: MP:0010924
Synonyms: abnormal prebone tissue morphology
Parent terms: is a abnormal skeleton development
Child terms with annotated genes: abnormal osteoid volume (9); abnormal osteoid thickness (7)

Genes whose perturbation gives this phenotype (8):
- Fgf23 (fibroblast growth factor 23): Fgf23<tm1.1Kew>/Fgf23<tm1.1Kew> PMID:22006328
- Gy (gyro deletion region): Gy/Y PMID:3460077
- Ibsp (integrin binding sialoprotein): Ibsp<tm1Jeau>/Ibsp<tm1Jeau> PMID:18458111
- Islr (immunoglobulin superfamily containing leucine-rich repeat): Islr<tm1b(EUCOMM)Wtsi>/Islr<tm1b(EUCOMM)Wtsi> PMID:26924503
- Naca (nascent polypeptide-associated complex alpha polypeptide): Naca<tm1.1Star>/Naca<tm1.1Star> PMID:19884350
- Phex (phosphate regulating endopeptidase homolog, X-linked): Phex<m1Jrt>/Y PMID:22573557
- Terc (telomerase RNA component): Terc<tm1Rdp>/Terc<tm1Rdp> PMID:24626990
- Usp1 (ubiquitin specific peptidase 1): Usp1<tm1d(KOMP)Wtsi>/Usp1<tm1d(KOMP)Wtsi> PMID:21925315

Further genes annotated to more specific terms (9):
- Serpinf1 (serine (or cysteine) peptidase inhibitor, clade F, member 1)
- Ifitm5 (interferon induced transmembrane protein 5)
- Vdr (vitamin D (1,25-dihydroxyvitamin D3) receptor)
- Snx10 (sorting nexin 10)
- Dmp1 (dentin matrix protein 1)
- Nbr1 (NBR1, autophagy cargo receptor)
- Ly6a (lymphocyte antigen 6 family member A)
- Dpp3 (dipeptidylpeptidase 3)
- Ano6 (anoctamin 6)
